GO term: arachidonate secretion
Species: Macaca mulatta
Database: Gene Ontology annotations
Description: The controlled release of arachidonic acid from a cell or a tissue.
Identifier: GO:0050482
Synonyms: arachidonic acid secretion
Parent terms: is a icosanoid secretion; is a arachidonate transport
Aspect: biological process
Evidence codes: IEA electronic annotation

Genes annotated directly: involved in, IEA (21):
- PLA2G2C (phospholipase A2 group IIC)
- PLA2G12B (phospholipase A2 group XIIB)
- BDKRB2 (bradykinin receptor B2)
- PLA2G1B (phospholipase A2 group IB)
- PLA2G2D (phospholipase A2 group IID)
- PLA2G2A (phospholipase A2 group IIA)
- DRD2 (dopamine receptor D2)
- PLA2G4A (phospholipase A2 group IVA)
- OC90 (otoconin 90)
- PROCA1 (protein interacting with cyclin A1)
- PLA2G2F (phospholipase A2 group IIF)
- LOC717517 (group 10 secretory phospholipase A2)
- ACE (angiotensin I converting enzyme)
- DRD3 (dopamine receptor D3)
- DRD4 (dopamine receptor D4)
- NMUR2 (neuromedin U receptor 2)
- PLA2G3 (phospholipase A2 group III)
- PLA2G12A (phospholipase A2 group XIIA)
- PNPLA8 (patatin like phospholipase domain containing 8)
- PLA2G2E (phospholipase A2 group IIE)
- PLA2G5 (phospholipase A2 group V)
